Syrinx formation
Homo sapiens, DisGeNET, all sources

UMLS: C0039147
Class: Anatomical Abnormality

Score below 0.1, mostly text-mined (18):
CD6, CSF2, EPO, LAMC2, CREBBP, ESR1, ESR2, FLNA, FSHMD1A, GPER1, IFNB1, INSRR, PAEP, ERLEC1, PCDH17, SOX6, ADCY10, EYS
